16249385-Table2
Homo sapiens, Harmonizome dataset GeneSigDB Published Gene Signatures

Study: PMID:16249385
Link: http://genesigdb.org/genesigdb/signaturedetail.jsp?signatureId=16249385-Table2
Set type: PubMedID
Association: gene-PubMedID associations by PubMedID of publication reporting gene signature
Measurement: association by data aggregation

Genes (87):
RAB31, IRF2, CD44, MACROH2A1, CD96, DMXL2, HLA-DRA, IGHA1, IQCE, LCK, ARHGEF3, CCN2, NCF1, TRIM14, CASP1, APP, ARHGAP25, CDKN1A, GPR18, DOCK10, ZEB1, SLCO3A1, CD74, IGHM, INSR,
ITGA6, CCL5, BST2, RUBCNL, CD3D, CD14, MPO, CD48, TNS3, TNFRSF1B, ANXA4, BTN3A2, FCMR, VCAN, GADD45B, IL23A, TCIRG1, GBP1, SERPINA1, TCF7L2, NKG7, BCL2, IGF2BP2, ARHGAP32, HDAC9,
GSAP, LYST, HLA-DQB1, DUSP6, KRT18, MDFIC, PSMB8, LAT2, MGST3, TRBC2, ENAH, IGLC2, CHST12, ADGRA3, ADA2, SV2A, RHOBTB1, ST3GAL1, TGFBI, IGLL5, TNFSF10, SELL, HCK, SATB1, IL27RA,
PLEKHO1, CD52, MAFB, MNDA, DPYD, PRRC2B, HLA-DPA1, IL17RA, LGALS2, JCHAIN, CLU, HSPA1B
